Organism: Homo sapiens
Source: Enrichr library PanglaoDB Augmented 2021
Set type: marker genes of a cell type
Resource: https://panglaodb.se/

Genes (125):
PMP2, LRRC4C, OLIG1, C1QL1, LHFPL3, EPN2, LINGO1, KIF1A, NCAN, CHRNA4, DCLK1, C11orf87, ELAVL3, SHC3, NEU4, TTBK1, CLVS2, VCAN, NDRG4, ATP1B2, GAP43, MEGF10, LY6H, LRRC3B, LGI3,
TAGLN3, ATP2B2, SNAP91, KCNJ9, CDO1, NKX6-2, TCEAL7, CADM3, OPCML, SLC8A2, NTM, GRIA2, BRINP2, MMD2, MATN4, BRINP1, SNCB, AQP4, PHYHIPL, ARNT2, SLC6A1, PDGFRA, KCNIP3, CNP, FYN,
CTNND2, GPRC5B, PTPN5, PLPPR4, ADCY8, ANK2, SLC25A47, NYAP1, NACAD, MAPK4, CORO2B, TCEAL6, ASCL1, SNAP25, CSPG4, TNR, ZNF536, CACNG7, APLP1, SCRT1, NXPH1, GPR17, CSPG5, LRRTM3, NFASC,
ALDOC, TRIL, TMEM178A, KCNIP1, ADCY5, CNTN2, CA10, NNAT, SOX10, ASTN1, TMEM151B, ADGRL3, HPCA, ST8SIA3, MAP2, LAD1, VSTM2B, FAIM2, PLP1, LRRC4B, IGSF21, ATP1A2, SYNDIG1, SLC35F1, CHST1,
STMN2, ADGRB3, CNTFR, TMEM59L, PSD2, NRXN2, PTN, ADGRA1, CRMP1, GPR62, CLIP3, ADCYAP1R1, ETV5, GPR37L1, GFAP, SLCO1C1, HAPLN2, TCEAL5, LRRTM1, PHYHIP, OLIG2, TMEM100, PCDH15, TMEM179, STMN4

Set: Oligodendrocyte Progenitor Cells
